GO term: regulation of vascular endothelial growth factor receptor signaling pathway
Species: Gallus gallus
Database: Gene Ontology annotations
Description: Any process that modulates the frequency, rate or extent of vascular endothelial growth factor receptor signaling pathway activity.
Identifier: GO:0030947
Synonyms: regulation of vascular endothelial growth factor receptor signalling pathway; regulation of VEGF receptor signaling pathway; regulation of VEGF receptor signalling pathway
Parent terms: is a regulation of signal transduction; is a regulation of cellular response to growth factor stimulus
Regulates: regulates vascular endothelial growth factor receptor signaling pathway
Child terms with annotated genes: negative regulation of vascular endothelial growth factor receptor signaling pathway (8); positive regulation of vascular endothelial growth factor receptor signaling pathway (3)
Aspect: biological process
Evidence codes: IBA biological aspect of ancestor; IEA electronic annotation; ISO sequence orthology

Genes annotated directly (5):
- DLL1 (delta like canonical Notch ligand 1): involved in, IEA
- FZD4 (frizzled class receptor 4): involved in, ISO PMID:11044615
- HIF1AN (hypoxia inducible factor 1 alpha subunit inhibitor): involved in, IBA
- NRP1 (neuropilin 1): involved in, IBA
- TMEM204 (transmembrane protein 204): involved in, IBA

Further genes annotated to more specific terms (11):
DAB2IP, EPN2, GRB10, HGS, HHEX, MMRN2, NEDD4, PDCD6, PRKCB, PTPN1, ROBO1
